Organism: Candida albicans SC5314
Source: Gene Ontology annotations
Aspect: molecular function
Evidence codes: IBA biological aspect of ancestor; IEA electronic annotation

Genes annotated directly (3):
- CDC54: contributes to, IEA
- MCM6: contributes to, IEA; IBA
- CDC47 (DNA replication licensing factor MCM7): contributes to, IEA

GO term: single-stranded 3'-5' DNA helicase activity
Catalysis of the reaction: ATP + H2O = ADP + phosphate, in the presence of single-stranded DNA; drives the unwinding of the DNA helix in the direction 3' to 5'.
Identifier: GO:1990518
Parent terms: is a single-stranded DNA helicase activity; is a 3'-5' DNA helicase activity
